Organism: Homo sapiens
Source: Enrichr library CellMarker Augmented 2021
Set type: marker genes of a cell type
Resource: http://biocc.hrbmu.edu.cn/CellMarker/

Genes (11):
CD34 CD79A CD19 BCL6 CD24 MME PAX5 BCL2 LMO2 GCSAM MS4A1

Set: B cell:Bone Marrow
